# Transfer RNA aminoacylation

Organism: Homo sapiens
Source: Enrichr library BioPlanet 2019
Set type: genes taking part in a curated pathway
Resource: https://tripod.nih.gov/bioplanet/

Genes (46):
LARS2, NARS2, AIMP2, LARS1, MARS2, SARS2, PPA2, RARS2, MTFMT, AARS2, EPRS1, FARSB, TARS3, PARS2, SARS1, CARS2, AIMP1, TARS1, EEF1E1, YARS1, IARS2, AARS1, CARS1, DARS1, FARSA,
GARS1, WARS2, VARS2, HARS2, QARS, RARS1, PPA1, FARS2, YARS2, DARS2, MARS1, WARS1, SEPSECS, TARS2, NARS1, IARS1, EARS2, KARS1, VARS1, PSTK, HARS1
